Organism: Homo sapiens
Source: Harmonizome dataset PFOCR Pathway Figure Associations 2024
Set type: pathway
Association: protein-pathway associations extracted from figures in published literature
Measurement: association by literature curation

Genes (9):
C1S, C2, C3, C4B, C6, C7, CD59, MASP1, MASP2

Set: PMC2727911__F1
Activation pathways of the complement system and complement regulatory proteins (Pathway Figure Optical Character Recognition, )
Study: PMC2727911
Link: https://pfocr.wikipathways.org/figures/PMC2727911__F1.html
